# positive regulation of T cell proliferation

Organism: Macaca mulatta
Source: Gene Ontology annotations
Aspect: biological process
Evidence codes: IBA biological aspect of ancestor; IEA electronic annotation; ISS sequence or structural similarity

Any process that activates or increases the rate or extent of T cell proliferation.

Genes annotated directly (9):
- AIF1 (allograft inflammatory factor 1): involved in, IEA; ISS
- CD28 (CD28 molecule): involved in, IBA; IEA
- CD40LG (CD40 ligand): involved in, IEA; ISS
- IL15 (interleukin 15): involved in, IBA
- IL23A (interleukin 23 subunit alpha): involved in, IBA; IEA
- LEP (leptin): involved in, IEA; ISS
- Q9BDM6: involved in, ISS
- TNFRSF13C (TNF receptor superfamily member 13C): involved in, IBA
- TNFSF4 (TNF superfamily member 4): involved in, IBA

Genes annotated directly: involved in, IEA (28):
- NCK1 (NCK adaptor protein 1)
- CD209 (CD209 molecule)
- MAMU-DMA (major histocompatibility complex, class II, DM alpha)
- IL12B (interleukin 12B)
- CD1D (CD1d molecule)
- JAK2 (Janus kinase 2)
- CD6 (CD6 molecule)
- CD46 (CD46 molecule)
- ZP4 (zona pellucida glycoprotein 4)
- IL2 (interleukin 2)
- NCKAP1L (NCK associated protein 1 like)
- CCL5 (C-C motif chemokine ligand 5)
- TFRC (transferrin receptor)
- IL1B (interleukin 1 beta)
- CD3E (CD3 epsilon subunit of T-cell receptor complex)
- HAVCR2 (hepatitis A virus cellular receptor 2)
- TYK2 (tyrosine kinase 2)
- CCDC88B (coiled-coil domain containing 88B)
- IL21 (interleukin 21)
- TRAF6 (TNF receptor associated factor 6)
- IL6 (interleukin 6)
- ZP3 (zona pellucida glycoprotein 3)
- IL6ST (interleukin 6 cytokine family signal transducer)
- ANXA1 (annexin A1)
- VCAM1 (vascular cell adhesion molecule 1)
- PTPRC (protein tyrosine phosphatase receptor type C)
- NCK2 (NCK adaptor protein 2)
- CD276 (CD276 molecule)

Further genes annotated to more specific terms (22):
AGER, CCR2, CD81, COMMD3, FADD, HHLA2, ICOSLG, IGF1, IGF2, IGFBP2, IL12RB1, IL18, IL1A, IL2RA, MAMU-E, PTPN22, PYCARD, RASAL3, SHH, TGFBR2, TMIGD2, TNFSF9

Identifier: GO:0042102
Synonyms: positive regulation of T lymphocyte proliferation; positive regulation of T-lymphocyte proliferation; up regulation of T cell proliferation; up-regulation of T cell proliferation; upregulation of T cell proliferation
Parent terms: is a regulation of T cell proliferation; is a positive regulation of lymphocyte proliferation; is a positive regulation of T cell activation
Regulates: positively regulates T cell proliferation
Child terms with annotated genes: positive regulation of immature T cell proliferation (4); positive regulation of activated T cell proliferation (15); positive regulation of alpha-beta T cell proliferation (9)
